Organism: Homo sapiens
Source: Rat Genome Database disease ontology annotations
Evidence codes: IEP expression pattern

Genes annotated directly (1):
- NUF2 (NUF2 component of NDC80 kinetochore complex): disease progression, IEP PMID:27499128

Disease: oral cavity carcinoma in situ
An in situ carcinoma of the oral cavity that is located in the epithelium. It is the most common cause of leukoplakia and associated with the development of squamous cell carcinoma.
Identifier: DOID:0050610
Parent terms: is a head and neck carcinoma; is a mouth disease; is a oral cavity cancer; is a in situ carcinoma
